# PMC9217955-41598 2022 14933 MOESM8 ESM.xlsx-Dataset Comparisons-611 Elements Included Exclusively In MASTL-IP MASTL

Organism: Homo sapiens
Source: Enrichr library Rummagene kinases
Set type: gene sets mined from supplementary tables of open-access papers
Resource: https://rummagene.com/

Genes (620):
SEC13, APOBEC3G, MSH6, LARP1, CSNK1E, PPP1R13L, FERMT2, ASPH, EBNA1BP2, TOP2A, RPN2, SRP68, FAM91A1, RSL1D1, HSPB1, RPLP0P6, APOBEC3F, CORO1C, EIF4A3, HSP90B1, PPP1CB, HNRNPDL, BCLAF1, POLDIP2, ERAL1,
EIF3CL, LIMCH1, LRRC59, EWSR1, DDX18, EIF3I, SHCBP1, NUP85, RFC4, UTP4, NIFK, MAT2A, TPX2, AFAP1, DDX1, EIF2A, HNRNPH2, ZNF281, IMMT, PC, MKI67, AHCY, PSMD13, ATAD1, EGFR,
RALY, TPM4, PHGDH, CCN1, CSDE1, DNAJB1, IPO5, PPP1CC, DHX29, RECQL, PGD, RPS3, DHX36, SKIC2, EIF3L, RPS6KA3, PSMC3, NUP155, ABCD3, DSP, APOBEC3D, SQSTM1, POLDIP3, BASP1, RPS3A,
RPL18A, RBM15, NUP98, TBL3, PSMC5, HNRNPD, GEMIN4, PPP1R9A, KRT17, SMC1A, MCM4, COPB2, AURKA, SRRT, FNBP4, PSMD12, RRM1, NARS1, RPS2, ATIC, KTN1, PCBP2, AP2B1, NUP205, AP2A1,
XPO1, PRC1, TUBG1, MTHFD1L, MYH10, NUP160, LUC7L, CCT3, POP1, MYO18A, DKC1, HADHB, EEF2, NUP107, EIF3G, KRI1, CSNK1A1, PSMD7, CUL1, PRPS1, PGM1, ILF2, DDX46, PKM, DHX15,
MYH11, ABCF2-H2BK1, RPS19, MYH8, PRMT5, CSE1L, AP1G1, GIGYF2, FLNB, SLTM, HNRNPL, RAD50, CCT8, TRIM29, KIF5B, EIF4G2, EIF4A1, HNRNPAB, WDR1, OAS3, CDH3, GTF2I, ECD, TPTEP2-CSNK1E, HSPH1,
TARS1, ACTN4, TMOD3, SART3, CCAR2, CAPN2, LDHA, CPT1A, PRPF40A, LUC7L2, IPO9, DYNC1H1, VCP, TBL2, ADAR, EFTUD2, ACADM, DDX55, SMC4, FDPS, FLII, PSMD6, JUP, NUP133, PSMC2,
ZC3HAV1, HSPA4, FLOT1, NCAPD2, ABCF1, HSP90B2P, RRP7A, MYL12B, CCT6A, SPTAN1, GRWD1, IPO7, KRT13, GOLGA2, XPOT, VDAC2, AKR1B1, SRP72, DDX23, GNAS, KHDRBS1, HNRNPCL4, GNL2, NEMF, PNN,
PELO, FTH1, BZW1, RPS16, PFKFB2, DIP2B, PCBP1, MCM7, FARSA, FXR1, MUC16, SERPINH1, GFM1, RUVBL2, MYL12A, APOBEC3H, COL12A1, TSLIG3B, TRMT10C, CENPF, MYO1B, CPS1, MYH14, POR, DSG2,
UBA1, SAFB2, PPP2R2A, NUP210, NOP56, FAU, PTPRF, HMMR, ARHGEF2, BOP1, PDCD11, GNAI2, ACACA, TRAP1, DDOST, KPNA2, TRIP13, SARS2, SNRNP70, FAM120A, EIF3A, KPNA3, EIF2S3B, MYL6, TIMM44,
RACK1, CCPG1, GPI, DIAPH1, RPS14, ACAD11, LARP4, GSN, PIK3C2A, PFKM, RBM12B, DHX16, IGF2BP1, ACSL3, SACK1H, TRIM33, ACTBL2, CAPRIN1, AIFM1, TRIM27, GNB2, G3BP2, CALU, MCM2, DDX50,
GTSE1, UBC, NDUFA9, DCP1A, TSLIG3A, AGPS, DNMT1, NOL6, EIF3C, KIFC1, BUB3, NOP58, NSUN2, LMNB1, GSK3B, MYH9, LRPPRC, GLRX3, CDK9, TRIM21, NAA15, FAF2, DDX17, PPP2R1A, SEC16A,
CCT4, ANLN, DDX39A, UQCRC2, C4B, PSMD3, MNDA, DLGAP5, GOLGB1, DNAJA3, NOL10, RBBP4, SHMT2, CLTC, GMPS, NUP88, MTREX, EIF2S1, DDX47, RANGAP1, GCN1, SND1, PUF60, SPECC1L, MRPS22,
PYHIN1, IQGAP1, CS, RBMX, DRG1, RCN2, FGA, PPP1CA, LONP1, HNRNPCL2, CD55, RRS1, ANXA1, MPRIP, SF3B3, PBRM1, KRT18, TUFM, SRSF4, FARSB, GNL3, EIF2AK2, RUVBL1, MTHFD1, YARS2,
GEMIN5, ATAD3C, SLC3A2, PAK1IP1, VARS1, MYO1C, IARS1, COPA, H2AZ1, ERBIN, TNPO1, PSMD11, ITPR3, LMO7, ERLIN1, RFC5, NUP214, DNAJC21, H2AC8, PRKAR2A, NONO, NAMPT, RPL19, GNB4, CAPZA2,
NAA25, RNH1, PRPF8, ELP1, ATXN2L, EIF3F, NOB1, IMPDH2, AHCYL1, VPS35, RFC3, WDR77, PDHA1, RCN1, DEK, ACTN1, RPL10A, ZC3H18, TARDBP, PLK1, G6PD, CAD, NUP93, PRPF19, IKBIP,
HNRNPR, NAP1L4, KPNB1, ASS1, FEN1, PABPN1, GART, EIF3M, DSG1, DDX6, BRIX1, RRP12, MTDH, XPO5, RBM4, SNRNP200, CANX, GRN, CHORDC1, SMC3, ZNF326, NSDHL, KIF23, SPTBN2, HNRNPCL1,
ACO2, TPM1, AHCTF1, SACK1B, RACGAP1, NUMA1, SF3B2, MATR3, GOT2, SUPT16H, HADHA, PFAS, SRSF7, ACO1, PSMC6, SAMM50, FOLR1, ARPC1B, MOGS, NPEPPS, ATP2A2, RPF2, MTA2, PTPRS, ADD3,
UNC45A, KIF2C, HNRNPC, GNA11, TDP1, EEF1E1, ACTR3, H2BC11, EPPK1, PPIG, STRAP, LBR, FYN, MYO1E, RRP7BP, ATP1A1, CDC73, AP3D1, RPLP0, MSN, EIF3B, MAP7, RBM39, DNAJA2, NOL11,
LIMA1, C4B_2, RTCB, TUBA4A, RPL22, C4A, PLEC, CAND1, GAN, AP1M1, UPF1, HNRNPF, PSMC4, PTDSS1, AFG3L2, USP7, TRA2B, ALDH3A2, CALD1, PPAN-P2RY11, TFRC, SVIL, ARHGAP11A, MACROH2A1, DDX20,
TWF1, PPID, PSMD2, MYO6, RARS1, AKAP8, LUZP1, DHCR7, PDIA3, EIF3D, PSMD1, PDCD6IP, KYNU, PPAN, GNAI3, VDAC1, ZC3H11B, CYFIP1, KIF14, EIF2S2, ATP5F1B, MCM5, TPM3, HDLBP, TFG,
HNRNPH1, SRSF3, EPRS1, AICDA, INCENP, COPG1, LUC7L3, IGF2BP3, DHX9, DNAJB4, RPN1, KIF11, ALDH18A1, DDX5, SLC38A1, HNRNPUL2, DAPK3, GTPBP1, CEBPZ, SSRP1, NOP2, CTPS1, ETF1, DDX27, NDUFS2,
KARS1, ZC3H11A, PDIA6, MRPS27, CCT7, AP2M1, COPB1, YBX3, DARS1, SON, GPRC5A, SMARCA5, HLTF, PES1, PDHB, EXOSC10, FMR1, MISP, DHX57, CDC5L, CAPZA1, SMC2, CKB, WDR36, CCT5,
SPECC1, PDLIM7, TIMM50, WDR75, PRMT1, CCNB1, DDX21, MYCBP2, MACF1, FTSJ3, ACLY, H2AC4, HYOU1, GNL3L, RBBP7, LIG3, PKP2, OXCT1, FLOT2, FAF1, SMTN, KIF20A, ATAD3B, UGDH, MOV10,
MCM6, ADSL, KIF2A, STK26, ABCF2, APOBEC3B, EIF2S3, SYNM, DHX30, RAI14, AARS1, GANAB, SYNCRIP, NXF1, PRKDC, FSCN1, ATAD3A, DNAJA1, ILF3, PLS3

Study: PMC9217955
